Organism: Danio rerio
Source: ZFIN single-gene phenotypes, by affected structure or process
Aspect: zebrafish anatomy

Genes whose perturbation gives this phenotype (7):
- antxr2a (ANTXR cell adhesion molecule 2a): (mitotic spindle position) kca66Tg; kca6Tg + MO2-antxr2a ZDB-PUB-121206-29; (mitotic spindle position) WT + MO3-antxr2a ZDB-PUB-121206-29; (actin cap position) WT + MO3-antxr2a ZDB-PUB-121206-29; 3 more
- diaph2 (diaphanous related formin 2): (mitotic spindle position) WT + MO1-diaph2 ZDB-PUB-121206-29; (actin cap position) WT + MO1-diaph2 ZDB-PUB-121206-29
- nanog (nanog homeobox): (increased thickness) WT + MO3-nanog ZDB-PUB-111021-5; (absent) nanog<m1435/m1435> ZDB-PUB-171204-8
- pou5f3 (POU domain, class 5, transcription factor 3): (decreased amount) pou5f3<m793/m793> ZDB-PUB-171204-8
- rhoab (ras homolog gene family, member Ab): (actin cap position) WT + MO1-rhoab ZDB-PUB-121206-29; (mitotic spindle position) WT + MO1-rhoab ZDB-PUB-121206-29
- sptlc1 (serine palmitoyltransferase, long chain base subunit 1): (mitotic spindle disorganized) AB + MO3-sptlc1 ZDB-PUB-200706-2; (mitotic spindle disorganized) AB + MO2-sptlc1 ZDB-PUB-200706-2; (mitotic spindle anterior-posterior polarity) AB + MO3-sptlc1 ZDB-PUB-200706-2; 6 more
- wnt5b (wingless-type MMTV integration site family, member 5b): (mitotic spindle disorganized) WT + MO1-wnt5b ZDB-PUB-200706-2; (establishment of mitotic spindle orientation disrupted) WT + MO1-wnt5b ZDB-PUB-200706-2; (actin cap position) WT + MO1-wnt5b ZDB-PUB-121206-29

Phenotype: epiblast
The outer of the two layers of the blastoderm that form during gastrulation, corresponding to primitive ectoderm during gastrulation and to the definitive ectoderm after gastrulation.
Identifier: ZFA:0000018
Parent terms: is a anatomical entity; is a embryonic structure; part of germ ring
